GO term: epithelial cell differentiation involved in mammary gland alveolus development
Species: Rattus norvegicus
Database: Gene Ontology annotations
Description: The process in which a relatively unspecialized epithelial cell becomes a more specialized epithelial cell of the mammary gland alveolus.
Identifier: GO:0061030
Parent terms: is a mammary gland epithelial cell differentiation; part of mammary gland alveolus development
Aspect: biological process
Evidence codes: ISO sequence orthology; ISS sequence or structural similarity

Genes annotated directly (4):
- Hif1a (hypoxia inducible factor 1 subunit alpha): acts upstream of or within, ISO
- Id2 (inhibitor of DNA binding 2): involved in, ISS; ISO
- Foxf1 (forkhead box F1): acts upstream of or within, ISO
- Foxb1 (forkhead box B1): involved in, ISO
